microRNA set: Ngfr
Species: Mus musculus
Database: miEAA, miRTarBase mature

microRNAs (6):
mmu-miR-466i-5p, mmu-miR-466k, mmu-miR-1968-5p, mmu-miR-3102-5p, mmu-miR-466l-5p, mmu-miR-466d-5p
